trachoma
Homo sapiens, Harmonizome dataset GAD Gene-Disease Associations

A commensal bacterial infectious disease that results_in infection located_in eye, has_material_basis_in Chlamydia trachomatis (A, B, Ba and C serovars), which is transmitted_by contact with eye discharge from the infected person and transmitted_by congenital method. The infection causes eyelid to turn inward which makes eyelashes to scratch the cornea. (Human Disease Ontology, DOID_11265)

Set type: disease
Association: gene-disease associations curated from genetic association studies
Measurement: genetic association by data aggregation from genome-wide association and other genetic association studies

Genes (8):
- HLA-B (major histocompatibility complex, class I, B)
- HLA-DQB1 (major histocompatibility complex, class II, DQ beta 1)
- HLA-DRB1 (major histocompatibility complex, class II, DR beta 1)
- IL10 (interleukin 10)
- IL4 (interleukin 4)
- MBL2 (mannose binding lectin 2)
- TNF (tumor necrosis factor)
- XK (X-linked Kx blood group antigen, Kell and VPS13A binding protein)
